Organism: Homo sapiens
Source: GTRD 20.06 (part 5 of 7)
Method: at least one ChIP-seq meta-cluster of the factor in the promoter, -1000 to +100 bp from the transcription start site

Bound genes, continued:
RPL10P1 AC010894.3 ZNF23 FOXH1 MRM2 NPIPB2 LMNB1 DOCK1 FOXQ1 CAVIN3 AC017104.1 TC2N CWC15 LAMP3 ENSG00000258402 AC073842.1 AP001107.5 SUPT5H MRPS18A ENSG00000218980 PTGES2-DT MYH14 MAX PCNX3 SYT4
HSPB7 DNAJA1 ENSG00000226564 AP003096.1 CCDC178 RNU6-789P ANKRD45 ALG13 ADAMTS5 CSNK1G3 ENSG00000263917 ENSG00000180105 RAD51-AS1 ENSG00000272195 EML6 ENSG00000273154 TRADD AGPAT1 QSER1 AXL MAP2K5 KCNC1 MRPS2 SNORD12C ZNF274
SIAH2 SPARC TMEM156 ENSG00000224334 ENSG00000279227 H3-3A RAB21 MAFA CCM2L TMSB4X SMG1 NR1D2 AC135048.3 MTBP RNY4P27 ENSG00000258754 HSPA2 POLR3K RN7SL478P ENSG00000223897 PTPRN PGAP6 PPP2CA SYNPO2 AC024909.1
ENSG00000197943 KLHL24 BLMH ENSG00000234142 PARD3 ENSG00000228966 HIPK1-AS1 NOXA1 ATP10D DUSP10 FMOD ENSG00000213904 PKLR PHF20 ENSG00000272192 FGFR4 AL589843.1 MTPAP ASCL5 DDX52 PECR CSF1R C9orf78 AC112907.3 ENSG00000254780
CHIT1 ENSG00000280683 PPT2 KRABD1 PTPN6 TATDN3 AF111169.3 ENSG00000219159 ENSG00000250256 TBC1D10B FBXO24 ENOPH1 ZMAT4 ENSG00000182109 ZNF48 ZNF213-AS1 MALAT1 MMAB RIMS1 AC084824.3 KMT5B GAB2 ZNF559 ENSG00000271918 CNIH4
EIF3J QRFPR ADTRP ENSG00000263063 ZMIZ1 RPS26P45 AL136309.4 ENSG00000205716 ENSG00000276141 APBB1 ZNF205 LINC00857 AC087392.5 AC018521.3 UCKL1 ZNF181 BRF1 EDNRA FAM217B LOC124907890 PRR12 EPN1 LINC02908 SYNGAP1 LOC100421202
MIR4306 LGALS2 CSHL1 TADA2A EEF1B2P2 GZF1 AC087311.2 ZFP64 ENSG00000227540 KSR2 ENSG00000204053 ENSG00000228835 EIF3J-DT LOC124900202 AL137027.1 BMP1 DCAF17 MIR375 ENSG00000145979 TXN2 LHB AL132857.1 RNA5SP292 RNU6-163P ZNF571-AS1
MED11 HSD17B1-AS1 RFK SERGEF TMEM254 NTAQ1 XXYLT1-AS1 ENSG00000203441 BTBD19 DRC4 VGF UGCG ENSG00000256861 RAB12 KCNF1 ITPKB ZNF648 ENSG00000279613 DHFR PAQR8 GOLGA4 RIMS3 HSD17B11 ENSG00000268230 AC010997.3
RABEP1 TRIM40 FKBP7 ENSG00000282527 AC108142.1 MIR3934 ENSG00000281010 ENSG00000261233 CDKN2AIP PLAT AL139246.5 CIAO2B PSME4 ZNF93 AP3M2 MKS1 RPSA AL132796.2 ENSG00000280412 KIAA0319L HPCA AP000944.1 EXOG DPH1 AGMAT
ACTR8 SPATA20 TMEM120B RNU6-554P VPS53 TSPAN31 ZNF544 USP33 FGF13-AS1 PRTG CAMK2N1 FRS2 LINC01823 AC022706.1 RPS6KA1 TMEM198B BORCS7 SEC14L5 P3H2 UCHL1 TBC1D32 KLHL27 AL357033.3 ADAMTS7 ENSG00000267001
THYN1 FAM50A ANO10 PDPR2P CEBPA TDRKH-AS1 ENSG00000226355 AL390866.1 LOC100506235 NFX1 POLE4 DOCK3 UBR4 LINC02980 ENSG00000249572 MGMT PEBP4 RAP2B SDCBP2-AS1 FBXL2 CNP SLC4A7 ZDHHC4 SPAG8 TXNL4B
ENSG00000264630 TAFA2 ETFA INTS5 FARP1 AP2S1 TTK LRTM2 ENSG00000178130 PDE1C ZDHHC5 SUB1 LINC01780 KAT5 RBM42 CMTM8 C1orf159 SOCS3 ENSG00000264289 DCTN5 NCBP2L NPNT Y_RNA MIR5188 UFSP2
LINC00487 LINC01844 WDR26 DGCR8 SNX14 ENSG00000268723 ZNF345 ENSG00000277511 ECD ZEB2-AS1 CMTR2 POLR3E MRPL58 PPP1R37 ENSG00000261522 RAET1E MIER3 VPS9D1 H3-3B LOC105378798 MFAP3 BEND6 GLB1L2 ARHGAP31 PCP4
GRWD1 DHX30 ENSG00000281348 GRAMD1C LPXN CBR3 TIMP2 FDX2 ZNF843 ARHGAP18 NEDD1 SULT6B1 METTL16 KRT8P11 ENSG00000227491 ST7-OT4 MLH1 SRP14-DT JAZF1 WDR27 XRCC2 DNPEP FAM86B1 ENSG00000224497 RNU6-1161P
LOC124900383 RERGL RTN4RL2 PRH1-PRR4 CAPRIN1 AL359182.1 SNHG26 MIR301B AL109976.1 DENND11 WDR25 RPS16P7 DPY30 TMEM63C COXFA4 CUX2 ENSG00000226701 COX18 PBXIP1 YIPF5 APTR LINC02202 ENSG00000237945 AIF1 PON2
ENSG00000253258 CCNB2 MPIG6B DUS1L ENSG00000273720 ENSG00000277971 MIR3124 ITPRIPL2 PARD3B TAF11 ENSG00000225935 SPATS1 AL138767.1 ELAC2 MYH10 TSPAN3 RMC1 PAPLN PEDS1-UBE2V1 RPS13P8 EPB41L4B MARCHF7 CCL2 PLEKHM2 LOC105370941
PRR29-AS1 ERV3-1 ENSG00000256917 OARD1 SH3KBP1 SLC43A2 CIDECP1 PCMTD2 TET3 ENSG00000271099 KLRC2 SLC25A44 TRAV8-2 SLC38A11 CRYAB FAF1 HDDC2 POLK RIPK1 CPNE3 UBLCP1 FXYD7 ENSG00000232022 WWC2-AS2 FIRRE
RPRD1B SPATA4 TRAM1 TOP1 ANKRD20A3P KIF7 EMP1 AC026471.5 NPM3 ENTPD5 ENSG00000254854 UBE2D3 SLC1A3 MIR3617 WDR54 MALT1-AS1 SDHAP1 DMD PITRM1 ACTG2 ZNF652-AS1 HCRTR1 ENSG00000227799 UBE2U ENSG00000255198
TMOD2 RUNX2 SPPL3 ARPC3 TMEM132D ENSG00000275386 MAD1L1 EID2B PRMT7 ATF6 CCDC22 ENSG00000277108 ADAMTS9 ENSG00000259397 NUDT3 ANKRD50 PTCHD3 MFSD12 PRKD3 COA6-AS1 ENSG00000250762 PTCH2 IL23A ENSG00000271949 MYO1D
SHOC1 ENSG00000255292 RNU2-63P ATF5 BICD1 ATP5MK SUPT6H DDIT4 CDKN2B UBE2E2-DT SARS2 RMDN2 ENSG00000255050 WDFY3-AS2 AC108002.1 RAD23B SLEAR CLPTM1L CEBPZ ENSG00000235200 LOC124900414 SQLE AC015912.3 MRPS21P8 CHD4
TASOR TMEM91 RNF7 ENSG00000264300 MTND4P6 TES KCNK10 ENSG00000256591 TSSK3 KCNK16 FBXL19-AS1 ERBB2 CAP1 MIR4470 SLC35A3 ENSG00000253912 ENSG00000259413 MIR3939 AC008738.3 DNAJB6P4 UNC119B SETD1B WFDC21P ENSG00000261595 TGDS
SLC35A5 UCP2 SUGP2 GOLPH3L DDX19B LTC4S BTBD1 PABIR2 MTND2P7 HYPK CATSPER2P2 AP005262.2 RPL3 RSRC1 MCF2 TEKT2 RAB18 DHFR2 ROBO3 NFE2 AC090527.3 FFAR4 DENND4B ENSG00000279275 PNO1
PAX8 YIPF1 H2AC25 ENSG00000259565 ABRACL ENSG00000238165 RBM14 SNRNP40 ENSG00000271855 PRIM1 DUS3L AL031848.2 HSP90AA1 SSU72P1 CLP1 RBFOX1 DUSP4 ENSG00000186301 USP30 ENSG00000249129 ILRUN-AS1 SBF1 DOK4 CIB1 GREM2
MZT2B GSTO2 CAMK2G LINC02898 SPRR2C ANO3 SYNGR3 EFL1 CRHR1 GABRA6 ENSG00000236591 PGAM1P11 FERMT2 SNRPA MORC4 ENSG00000228477 ZNF292 ENSG00000213560 AC025437.4 KBTBD3 AC092803.1 SCYL2 DIS3L-AS1 RPS14 TSHR
C12orf60 G2E3-AS1 TWSG1-DT ESPL1 AL162171.1 STK38L ATP5MC1 PEAK1 ENSG00000248092 CXADR AC004233.1 PHF6 ENSG00000278388 MYO7B LMF1 PPP2R5B NOXO1 ALDH3B1 PNRC1 ZNF295-AS1 CYP1A1 PRR36 OLFML1 MTLN ENSG00000274322
B3GAT2 LRP3 USP19 HOXB3 LMNB2 ZNF776 WDR91 ENSG00000259683 ARHGEF25 ESYT3 GBP1 ENSG00000264066 ENSG00000268186 LARP4 AL135924.2 CDR2 AASS NUCLEOLIN LDC1P SPRED2 FUNDC1 CHLSN MACF1 FAM111A CDRT15P3
ARHGAP20 DTD1 ZNF587B ADAP1 YBX1P7 ATP6V1G1 LIMS2 ENOX1 ENSG00000267623 ENSG00000156273 POPDC2 ENSG00000250195 SMU1 STARD3 HOXA11 PABPC1 SERPIND1 PRXL2A LOC124904769 GSTK1 MPHOSPH6 LINC02987 FGD4 AC093520.1 PAQR5-DT
GBX2 ZNF808 MPLKIP XNDC1N SDAD1 ENSG00000232229 ENSG00000272734 NUTM2A-AS1 RAB13 FAM193B C2orf48 MIR338 AC074044.1 PTPRA ATF6-DT ENSG00000261459 NELL1 CCDC183-AS1 PAX1 SPSB1 ENSG00000267395 TANC1 MSRB1 NEK2-DT TRBV6-7
ZNF573 PLEKHH2 ENSG00000227495 EAPP ENSG00000253677 NOL4L ELOVL5 LPCAT3 BEST2 IGLV3-32 ATG4B BCL2L1 TFDP2 ENSG00000254699 BBS12 LINC00301 DDX19A-DT VWA5A PACSIN1 AC006116.9 ENSG00000268797 HTRA2 CLSTN3 LSM1 ARRDC3-AS1
C5orf52 RAP2C SNRNP70 THUMPD2 AL050327.1 AP005264.1 SLC6A9 ENSG00000275468 RBMS1 HAAO AC003982.1 HSPE1P22 AC007375.3 ENSG00000223725 PTPN23-DT PPP1R14C AP000424.2 ENSG00000231424 VAC14 AFF4-DT NDUFB4P12 MIR4480 GPAT3 MYRF ENSG00000244619
LOC101929372 BMP7 CBFA2T2 RNU4-78P CD46P1 RPS20P28 TMPO-AS1 ERCC6L2-AS1 BIVM HMGN1P15 FAM3A ENSG00000257048 ATP2C2 KPNA1 DPYSL2 DRAP1 TOPBP1 NFS1 MANCR PDIA4 AC026803.2 ENSG00000250678 RAD21L1 OLMALINC HSD11B2
LOC124904613 AC034114.2 MTCO2P20 HAUS5 NDUFAF2 AP2B1 ENSG00000281855 MDC1 ENSG00000213612 PIEZO1 ENSG00000213120 AL023806.1 ARL15 RABL2B BAG1 VAT1 CTNNAL1 TAGLN2 CSAD MIF RBBP6 LCMT1 ENSG00000229989 SCN4B ENSG00000249741
RNA5SP207 HSD17B7 PEX26 SDR16C5 ITGB4 ACD CYB561D1 AC021594.2 TRIM68 SLC66A2 AC009154.2 GTPBP1 DAB1 NAP1L4 RTL5 KIF21B RTN2 ENSG00000254271 GABBR2 TMEM221 TIMM10 RC3H1-DT PET117 INO80B ENSG00000140650
SAP30BP SCTR-AS1 PIH1D2 TXNDC17 RAD1 MRPL55 TRIB3 ZNF385D CARMIL1 CCDC126 RBCK1 EPHB3 TLX3 MMD ECHDC1 ARL8A TAL2 ENSG00000245330 PACS1 XK IZUMO4 ENSG00000231154 CXXC4-AS1 ENSG00000257327 RGS14
TRPV2 ZFP69 DCPH1 ERLIN2 FOXP4 ENSG00000228445 SPNS2 ENDOG ACBD7 LOC101927557 MTDH AC132872.1 ENSG00000255471 RPL29 TEKT3 PTK2 PPP1R3B STEAP2-AS1 CCNQ NOP35P1 MDM4 PKN3 RAB23 ARPC2 LOC100996660
PPP1R14D ENSG00000265428 GALNT18 ENSG00000254427 ADAM23 OSBP2 THRA MYCBP2 HAX1 APLP1 SLC18A2-AS1 RTCB FAM222B MPC1 LINC00896 ENSG00000261604 HNRNPC NAPRT KLHDC8A ARIH1 NF2 CHPF2 ZNF436-AS1 RBAK-RBAKDN ACLY
KLHL5 FXYD2 MIR5091 RPL7P35 VPS28 NUDT16L1 MON1A TSG101 HEXIM2 ENSG00000280406 IL6R-AS1 HSF2 GHR ISCA2 ECH1 ENSG00000224407 LOC105372068 CRYBG1 ENSG00000276496 NUP50 ENSG00000271200 CASTOR3P ENSG00000270385 MANSC1 ENSG00000267518
DNAJC4 AC245014.1 NKX2-1 COX7A2L ZNF264 ARHGAP12 NADK2 ANKMY1 APOB LEMD2 ODAD3 ENSG00000279859 RPE PIMREG CWF19L1 BRF2 NSD2 COL22A1 ITGA3 AP003419.3 VPS51P4 ENSG00000232044 CCKBR GNAQ B4GALT7
YRDC UBR3 CRLF2 USF3 LEF1 ENSG00000267402 ENSG00000277577 ENSG00000279369 SNORD13P3 LINC01833 RGMA ENSG00000254732 WNT5B XTBD1 SNRPF ENSG00000235361 TSN SNORA26 FAM174A-DT POLR3B NUDT22 CD163L1 ENSG00000246203 ACTR6 DENND2A
HK1 ZNF747 ZNF721 STX16-NPEPL1 ENSG00000223768 ENSG00000237193 FNDC3A ENSG00000268518 ZFAND5 BAD ENSG00000279455 DCBLD1 AL035658.1 LINC02029 UEVLD MYL4 SLC30A6 CRYGEP SP6 TTLL9 SLC1A2-AS1 ENSG00000264772 ENSG00000270299 ZNF354B NUDT2
ANAPC16 RIC8B FCRL3-AS1 RABGAP1L-DT ENSG00000213383 MIR3166 ENSG00000279925 ENSG00000273249 FOXJ2 GCK PPIP5K2 ASCC3 ENSG00000203616 SLC13A4 TIAM1-AS1 PRSS51 FAM117A ENSG00000256448 RBM47-AS1 PISD PRCP PABPC1L COA7 ST6GALNAC2 SEMA4G
GSG1L LPIN2 MIR4505 TBKBP1 TBX3 KCTD8 GOPC PHLDB3 STX5 AC135178.4 PKIG NKX3-2 TRAPPC3 TUFT1 MEA1 LOC101927377 ENSG00000205464 LARS1 EEA1 ZNF341-AS1 PIN1-DT S1PR3 GATD1-DT VPS37C AC012358.3
LINC00628 PRDM10-DT ENSG00000230444 AP001266.2 LSM8 HLCS ENSG00000213228 SELENOM LOC124903931 ENSG00000258793 ENSG00000280367 TACR2 AFG1L PROSER2 EP400P1 UQCC4 DENND3-AS1 SDHC ENSG00000227486 FAM133FP EFCAB14-AS1 SLC9A1 SLC9A3-OT1 ENSG00000279799 PRR16
LINC01446 TMEM11-DT MLX SURF1 STK32C CSNK1G1 CCNG2 VPS51P1 PRP4K RBPMS-AS1 RN7SKP152 SLC7A1 CCL27 CYSTM1 FUNDC2 MRPS24 TBC1D2 EMSY IL6 H2AC6 MIR320A PPP3CA MYCBPAP SEPTIN4 NDUFA11
SNAI2 BTC PITX2 MAP2K6 INO80E MMP19 ENSG00000233806 ENSG00000214269 LYPD4 OPTN ENSG00000260341 TIGD3 FLRT2 RNASEH1-DT SOX8 ABCC9 CSNK1G2 ENSG00000259053 PMS1 USHBP1 AC025165.5 LINC01082 HOXA4 KDM2B ZNF143-AS1
TFIP11 AC106875.2 NFIB CCDC142 NOC4L KLHDC1 ADCY6 CDC25B AC027801.3 AL021707.5 LOC105371789 GTF2IRD1 LASP1 LINC00922 ARAP2-AS1 IGKV6D-41 RAB11FIP1 ENSG00000277142 SH2D5 ENSG00000227008 GIPC1 RCAN2 LOC105371956 SNX13 ZNF467
MIPEP OSR1 RNASEK SLC2A11 ST18 ALG6 CYP2U1-AS1 VAMP4 NRSN2 TMC7 SNED1 RPS17P6 GYS1 C1QTNF4 LCMT2 AL360268.1 ZNF709 ENSG00000251550 ENSG00000249266 PDK3 RFWD3 HCCAT5 MIR4714 CDC42BPA MBTPS2
ENSG00000234789 TAS1R1 CYB5R2 WDFY3 STAT2 CYP1B1 FBXW9 ENSG00000247049 AC018730.1 H3P17 ENSG00000260488 ATP2B1 AC137579.2 POMT1 DCST2 LARS2 THAP9-AS1 RARB PTER NUDT4 ENSG00000251032 PNPLA4 ADGB RN7SL832P LITATS1
BRD3 ENSG00000271361 MCPH1 SATB1 METAP2 RGS6 CHMP1B DTNA ANKRD37 ZFP57 TAF15 AC069148.1 MSL2 SLC26A11 BAG5 ZCRB1 CIRBP PPIA AC109454.2 CFAP410 TMEM167A GPN3 AC073314.1 CFAP96 FIS1
TMEM87B PVT1 BIN3 ENSG00000232912 ZNF226 FREM3 ENSG00000282975 MIR6821 DDX11-AS1 PLEKHG3 ENSG00000255166 STXBP3 TENT5C-DT AKIRIN2 SNORA67 MTIF3 METTL14-DT UBA2 SERINC3 ZNF138 ZBED8 TNNI3 DPY19L2P3 TRBV5-7 ENSG00000250885
MAL2 REXO5 MKRN2OS ENSG00000253653 CRY1 NEFL ENSG00000250727 PROSER2-AS1 MACIR RFXANK BIK ENSG00000176933 METTL5 AC109597.2 SYCP2 EYA2 WDR86 RN7SL299P TMEM105 SND1 RASSF5 FAM171A1 PPP1R13L SUN2 ALOX15
KCNG3 TK2 CLTCL1 SETD2 GIT1 MEGF11 SGO1 AC010761.6 PRSS35 KLHDC4 LOC400627 CYP17A1 AC004263.1 SARM1 ZBED8L ENSG00000253390 NOVA2 ZBTB8A AC005332.4 FBXO10 PYGB VPS37A AC105393.2 ENSG00000170089 NDUFV2
DNAAF6 ENSG00000280186 ADAM18 AC073508.3 SPAG16 THNSL2 ENSG00000238290 SLC9B2 DPYSL3 SLC17A3 ENSG00000277444 ENSG00000236658 YJU2 DPP9 ENSG00000231991 DYSF AL592494.2 PSMB10 ZNF239 NEDD4L SMAD9 ORMDL3 HVCN1 ZNF701 TICAM1
FCRL3 CFAP65 ENSG00000235319 CHST2 MORC2 MT2A ENSG00000249774 MIR3928 ATP1B2 ENSG00000237263 ERMAP CD44 HMGA2 ENSG00000237499 ENSG00000182814 ZNF28 NFKBIL1 ENSG00000167807 KCNH2 LRIG3 PRX ZNF491 BRSK1 MYO9B CCNYL2
AC118658.1 FERRY3 HIC1 KIAA1958 ENSG00000278966 MIR6512 AC104564.3 KCNK2 DHX38 ENSG00000279066 CSRP1-AS1 AL137856.1 ENSG00000275038 MRPL1 EPS8 COPA ST6GAL2 AP001107.3 OCIAD2 AC007540.1 RAB32 TBC1D16 ENSG00000183929 CTNNA1 PHAF1
ZG16B MIR5708 SKAP2 NPHP3 C19orf53 PRKG1 SNHG1 RPL18 DNHD1 TDH-AS1 HAUS3 SMPD2 GPRC5C CPNE5 NIPSNAP1 ARHGAP44-AS1 ST6GALNAC4P1 SLC16A2 LOC102724087 AP1M2 BAIAP2 TCEAL8 CT75 YY1AP1 SLAMF8
TMX3 MIR924HG LOC101927609 RPS15A CACNB1 TNRC6C GTF2H2C AC006205.1 RWDD2A CUL4B LINC01014 D2HGDH RNF169 CPEB3 ENSG00000253477 BICRA-AS2 SLC1A7 STAG2 RASD1 COL4A6 IKZF3 AC104506.1 ATOH8 HECTD3 NACA4P
LOC101928107 DENND4C UGT3A1 SNORA63 ENSG00000223559 SLC8A3 PPARGC1B NDC80 PER2 BRINP1 EIF5A2 ZNF252P FUCA2 HSPH1 HSD17B8 VPS33B MAF1 ODR4 TGIF2 RWDD1 GPR107 AC124784.1 MSH2 RPS6P25 CD274
RTEL1 ZNF667 RAMP2-AS1 ADCK1 ENSG00000214322 ETV3 LDHA CDC25A ENSG00000181227 GRK3-AS1 FPGT-TNNI3K KIF20A SLC25A48 CEP78 SGCA TRIM11-AS1 CDADC1 ENSG00000233437 FANK1-AS1 WDR70 CAPNS1 VSIG10L CFAP58-DT DHX35 RIC1
MEIOSIN NBEAL1 KLF2-DT DISC1 ZBTB20 ENSG00000278487 ANKRD13D AL512274.1 SNX1 MRPL49 PSENEN CTXN2 KALRN ENKUR LINC02848 ENSG00000230450 PSCA ARHGAP10 TUBD1 GJA9 EVI5 ANLN SVBP RNU6-369P RPS21-DT
FAM117B FAM168A ENSG00000276185 TNK1 GNG12 AL109954.2 AGAP1 MRPL9 PCBP4 ABCA11P CYP2B7P UTP14A TAF5LP1 SSPOP ENSG00000173366 ENSG00000235748 AC004775.1 ZNF584 SART3 BMI1 NCEH1 LINC02583 ZNF536 ATP2A2 RASD2
COMMD7 SLC34A2 CAPN2 CDH3 SLF2 LRP1 FRMPD1 FCGRT BMS1P4-AGAP5 SPX LINC02268 CHD3 OGA QRSL1 AC009292.2 PITPNM3 STK11 LINC01503 TRAPPC6B LRP2 MSH5-SAPCD1 AL109811.4 AC015967.1 SMURF1 DOCK6
DAW1 AL591719.2 SLC38A12 AC092468.1 LGI2 LINC02762 KIAA1586 LOC105372988 ENSG00000232445 FIGNL2-DT SEMA5A ENSG00000253582 DHPS EPHA8 VKORC1 SNHG28 CYB561A3 GMEB1 CNOT9 ZNF445 SERPINE1 NHP2 ENSG00000215440 KIAA0753 LCE3B
JADE1 LINC01856 ARL5A AGL SOCS2-AS1 TP53TG5 PI4KB TAGLN2P2 FOXA2 RNU6-1215P ATP11A ITGAV ENSG00000223774 S100PBP CREBZF SLC66A3 ENTPD1-AS1 SPR ZNF3 ERI2 ENSG00000230555 SLC27A6 MAP4 RN7SL34P TACC1
RN7SL160P ALKBH5 ENSG00000278986 ENSG00000230465 ENSG00000230183 KDM1A ARHGEF16 ENSG00000215900 RPL13AP6 AL390763.1 ENSG00000238055 ENSG00000272894 SETMAR ENSG00000159239 DFFA FAHD1 AL121970.1 ANKRD36 MRPS7 RND3 PLIN2 EXOSC4 CACNB2 FAM86HP MIR6828
HOXD13 ENSG00000263873 EPAS1 UBXN7-AS1 AC005332.2 CDHR3 AC048341.2 ASF1B ARMC1 SRD5A1 F3 AC026471.4 AGGF1P8 AC044849.1 ENSG00000267396 ENSG00000225407 TSLIG2 SRP19 ANKMY2 RFKP6 CAST MAGI2-AS3 ENSG00000233730 GFY ENSG00000238132
NOP16 PER1 KCTD1 ENSG00000278964 PRUNE2 LIG4 DDX18P2 DIAPH1 NHERF2 ENSG00000223646 LRRC37A3 ZNF148 RNA5SP146 RNU6-126P CALM1 ABALON ENSG00000214900 GNG12-AS1 PRMT1 VPS13B-DT ENSG00000225938 PPP1R13B GPAM ATOSA ENSG00000186854
ENSG00000258256 ZDHHC6 HNRNPF CMTM4 ENSG00000229582 KCNA7 MAN1B1 TMEM72-AS1 GSR GDAP1L1 GORASP2 AFAP1L1 FBXO32 HEYL ZNF879 FRA10AC1 INTS15 PGRMC2 CRTAP ENSG00000276805 FAM43B TOP2B IQCB1 ESAM TMT1B
LINC01336 ZNF45 TG LOC105374796 SPEG HACD2 CARTPT FLJ33534 STAMBPL1 ENSG00000258743 MT-TL2 ENSG00000257576 ANKRD33 TCL1A BRK1 IGFL4 DIO2 KIF4A ENSG00000227110 FBXL15 SLITRK4 DDX59-AS1 AGPAT4 RNF20 RNVU1-28
WHAMM SMIM14 UPK3B ENSG00000271253 MIA CD63-AS1 PGAM5 SLC38A4 RNA5SP379 RACGAP1 PRDM8 SCMH1-DT ENSG00000166272 FBXW8 ENSG00000234515 ENSG00000124593 ENSG00000273049 RPS18 LOC124905134 TMEM45A ENSG00000270427 SMARCE1 LINC03015 STX16 PTPN9
PPP2R2D PRR15L AL138831.1 ERICH5 TMC5 HSPA5-DT CNTD1 CCT3 SMAD2 ENSG00000232412 AC108134.2 AC134775.1 NOL12 ENSG00000270532 DHRS12 TRAPPC11 ENSG00000259319 RPL13AP18 ENSG00000258285 AL512791.1 ENSG00000260328 GABARAPL1 MZF1 MIR4692 PPP3R1
MAGOH-DT YIPF7 ENSG00000205361 RSPH1-DT ZDHHC9 RAB1B LINC02470 ENSG00000278905 CDK1 AC093627.3 SEPTIN7P13 ENSG00000215909 LAMP5 TNS2 AC084125.4 AC022098.2 CAND2 USP38-DT WDR47 OLFM3 OTUD5 VIM CCDC97 ENSG00000224361 PPP2R5C
ZNF169 NFYA FAM241A POLR2D FN1 ENSG00000215317 ENSG00000278621 VANGL2 C1QBP DICER1-AS1 COX14 CCN2 LINC02218 TDRD3 CALCA PBLD ENSG00000258072 ENSG00000262777 LINC00533 RAG2 ENSG00000264148 ENSG00000225549 AC051649.1 ANKRD54 TSR1
FAM133B UTP4 FRMD5 ENSG00000256100 AP004609.3 AP3D1 CORIN MIS18BP1 ENSG00000273628 GPS2P1 TBCB BX284668.6 AC090617.1 ZFAND6 LOC100132524 NIN CYRIB BRINP2 FCHSD2 GON7 RELCH ZFYVE16 SLC16A10 STOX1 ZNF211
MTCO3P12 SCRIB ALDH5A1 ENSG00000214190 CCBE1 ENSG00000254027 DIPK2B FAM219B HFM1 ACTG1P23 ENSG00000223473 BOLA3-DT ENSG00000188002 ALG10B CYP2S1 DPAGT1 HOXC6 SPATA41 ADAM19 ENSG00000246323 ST3GAL3 SLC35F1 TSC22D3 ETV6 NICOL1
MIR3936 METAP1D ENSG00000272269 OS9 FLNC-AS1 ALDH4A1 TRIM66 MIDEAS-AS1 DMRT3 TATDN2 WDR19 AC032011.1 SUCLA2 NBPF12 CRIP3 ENSG00000229766 PRPF38A SLC16A5 SLFN12 AL929472.3 OSGEP ENSG00000234678 ENSG00000221042 AL133520.1 CHURC1-FNTB
RNF123 AC009159.1 AL691482.3 ENSG00000251209 DYNLL1 RPL30P1 RP9P OBSCN-AS1 TUSC2 PTGR2 SNHG3 KLHL18 AC005393.1 RPS11 ENSG00000274547 ENSG00000258728 ENSG00000237154 IFT70A LYRM1 CSNK1E ZBTB40 SKOR1-AS1 ENSG00000226942 ENSG00000226644 DACT3
NEUROD4 GPX1 VPS37B PRICKLE3 ERCC4 NEK3 AC104794.5 CCDC68 MAP2K3 MIR4636 NEURL2 COA8 NPC2 AC012506.3 NCR2 ENSG00000232725 LINC02213 WBP2 ZGRF1 TRPC1 FAM25EP AL049874.3 AC114489.1 ENSG00000269749 AC022367.1
C3P1 SLC5A6 RAPGEF6 CMKLR1 LRRTM3 WEE2-AS1 RAB35 ELP1 CUL7 SNORD52 POU3F2 TMED7 ENSG00000254966 ENSG00000231976 KICS2 INTU UBAP1 GPR176-DT COL9A3 LINC02245 SUCLG1 LYAR TYW1B TEC MT-RNR2
ENSG00000280152 ENSG00000257137 TDRD6-AS1 ENSG00000233491 ENSG00000256790 AASDHPPT RFPL3S SPRY4 ENSG00000237166 GPX4 EIF2B3 EIF3D SLC30A7 NUP62 LSG1 H6PD PPIE RAC1 SNORD37 EHF TMEM253 ENSG00000229204 MTHFD2 MMP9 ENSG00000260519
SOX12 UGDH RAD23BP1 LINC00687 NFE2L1-DT GALM NYAP1 VAMP5 C6orf141 SUPT20H WDR36 NEMP1 NTNG2 INTS11 ZNF550 PHB1P9 ENSG00000234695 PMEL MTPN ENSG00000236277 PCBP3 WASH3P RPP38 KREMEN1 NEPRO-AS1
TOMM40L C14orf132 TIMCC UBE2I SNORA80B ENTR1 AC002456.1 TBX2 SLC27A5 TARS2 HOXB6 AD000671.3 CTSH ENSG00000233872 S100A7P1 ENSG00000232202 AF233439.2 RAB4A SKAP1-AS2 MMADHC GTSF1 ENSG00000280717 EGFLAM-AS5 RGS9BP PRNP
ENSG00000231728 SOCS5P3 PPP6C ENSG00000259522 STARD8 CHFR SIRT5 AC009522.1 AREG NPRL3 RNU2-17P COCH ACOXL PDCD6 GLT8D2 SPTB H2BC17 WIPF3 RAB39B EPRS1 Metazoa_SRP KRTAP5-5 SLC24A1 ENSG00000255533 MGA
WWTR1-AS1 CNOT8 RBM25 LGALS1 SEC14L2 SEC11A LHX3 EIF2AK4 FBXL5 ENSG00000280571 CREB5 RAD52 USP37 NIPA1 EIF4G3 STKLD1 CENPT DGCR6L ACTMAP RAB40C MIR193B MIA3 ZNF365 LRRC8D NSL1
ABTB3 SLC14A2 LINC02961 KAAG1 ENSG00000224723 ENSG00000177173 GK2 ENSG00000272374 GPRIN2 TMEM191A RPP25L PLEKHO1 USP29 ENSG00000263096 ECEL1 ENSG00000270316 ZNF703 RPL37P19 ACSL3 AL591845.1 SGCZ CACNA2D3 DHRS3 NUCB1 AC004771.3
PMS2P3 SNORA13 FAM227B RANGRF PC IRAK1BP1 SIGLEC10 ENSG00000281331 SNORD29 MTERF1 FOXP1 ENSG00000257954 NALCN SNORA17B AC090360.1 MIR8059 KCNC3 GAR1 AMOTL1 CXCL2 ENSG00000225807 ATPAF2 SNAI1 TMEM11 SPINK4
AFMID MIR130AHG KRT15 AL157813.1 ENSG00000270419 CAPN14 GDAP2 GAD1 AC074032.1 ENSG00000258989 AL161729.2 RHOF SLC2A10 GPC2 PXYLP1 FGFR2 DTNB CHROMR ARHGAP19 PDE1A CBX4 THOC1 RPS2P48 OGFR-AS1 AL354919.2
ENSG00000257415 AL162231.2 ENSG00000255575 GOT2P3 TGM2 HNRNPM AC108693.2 ITGB6 FBXO44 COLCA1 ENSG00000228265 ZDHHC12 RAB22A ENSG00000271474 POU2AF1 MAU2 NIPSNAP3A BRINP3 LOC124901856 CADM1-AS1 SVIL-AS1 ENSG00000230865 AC018926.2 CD99 PPP1R27
NELFE CDH18 MIR1322 GP1BB AC243960.1 TCEANC CNPY2 GPN1 ACP5 RPS27AP4 RNA5SP378 DNAJC30 AL357552.2 ANKFN1 TRIM36 ZBTB1 DAP-DT LOC105371129 TMEM140 BTN2A2 LINC01750 DNAJA4 ENSG00000230022 STAT6 OGFOD2
PSME1 C10orf95-AS1 MCM3 RNF138 PLPP5 NUDT13 EPN2 TARBP1 THTPA SFT2D3 GALNT4 EIF2B2 CHUK SUPT3H ENSG00000248993 GNL1 AC069503.3 ENSG00000277327 CRAT CDK4 DNAJC27-AS1 AXIN2 PSMD1 ENSG00000259827 TBC1D15
CAMKK1 P2RX6 NARS1 MICAL1 ENSG00000255819 LOC100996437 SMARCD2 RNU6-254P RTN4R ENSG00000272525 ZNF260 TRAV8-6 SLC5A2 AL118558.3 TRIM17 PRPF6 U62317.1 ADAM9 ENSG00000241146 GFOD3P SNX32 ENSG00000215381 SPCS3 DGKA NLRX1
ENSG00000280194 NEBL CYP2AB1P LINC01972 RNU6-24P ZNF484 GRK4 STRN4 PDZD2 TSPAN9 APPL2 AKAP8 AC100778.3 ENSG00000214132 ALDH2 AHI1 ENSG00000225398 SNORA80D PABPC4 LINC01818 CLCN4 FAM20C AC084018.1 CHMP2A TLE1
RNU7-113P FKBP11 COMMD9 APP CDK6 TACR1 PFKFB4 LOC101928335 ZNRF3-AS1 NGF B9D2 SDHA KAT2A TMCC2 C3orf85 AC022915.3 PROSER1 LYSMD3 TMEM147 ENSG00000251537 AL133445.2 TSR2 ITGB8 ENSG00000257302 TMEM121
AC132872.3 KRT42P PLBD1-AS1 PICART1 AIPL1 ODC1 BBX KHDRBS1 PACS2 RPP21 ENSG00000111850 RASAL1 RPTOR SMIM1 AC090607.5 ZFP36 L3MBTL4 DNAI4 ENSG00000237398 ACSL5 ERCC6 LINC00641 AC104116.1 MCCC2 CHTOP
RPL13A SLC37A1 ENSG00000224043 NCR3LG1 ENSG00000228196 ZSCAN22 SETDB1 ENSG00000226912 PPP1R3G OSTN MIR548AC STUM CDC42SE2 PCSK7 FXYD6 TADA2B ATP8B1-AS1 DNAH14 BEND4 ZDHHC11 NAIF1 SNRPE LOC101928450 LINC01703 ENSG00000274944
PPP3CB-AS1 ARMC12 ENSG00000233639 FNTA AP001972.4 TMBIM4 ENSG00000250114 VTN FXYD4 RDH13 GRIA3 ADHFE1 ENSG00000266202 HACD3 P4HA3-AS1 RNU11 NBR2 LMCD1 ENSG00000216723 EIF4A1P12 MAP7 HEATR5A-DT AC011445.1 CIAO3 PLXNB3
SH3D19 ENSG00000227482 DDAH2 RANBP3 ENSG00000196114 ENSG00000224786 AVIL JMJD4 ENSG00000280303 COA3 SACM1L MAN1A1 FAM76AP1 PTH1R RNA5SP492 KLHL8 RNU6-1232P CFAP69 FILIP1L SCARB1 NOS1AP PRKACA KIAA2013P1 ENSG00000283590 ENPP7P4
FSTL1 BEX3 ISL1-DT LAMTOR3 TRIM33 DPYSL5 PTCD2 SCHIP1 EFCAB12 SMIM15P2 AL355810.1 WIPI2 CCDC6 MGRN1 TBC1D23 ENSG00000277830 GOT1-DT MIR3142HG ADGRF5 ACVR2A WNK3 AP000777.2 SLC7A11 TMCC1-DT PMAIP1
FOSL1 ANKRD35 PRSS3P3 GNG3 HS3ST5 FBXO7 ENSG00000249486 ENSG00000197536 AP000697.1 ENSG00000231675 DPY19L1 POLR3F RN7SL399P ZNF213 IWS1 NCAPD3 DGLUCY ITIH3 TMEM107 BMF ENSG00000224916 SH3YL1 FBXO16 CFI ENSG00000214546
H3C6 C6orf136 CCDC73 SLC25A18 GTF3C6 COMMD1 LOC124901355 ELMOD2 TOLLIP LGI3 LBH ENSG00000230849 WASHC5 ZBED3-AS1 CCND1 HOXA10-AS ENSG00000228045 NDUFS7 SLC2A4RG VWC2L AL645608.1 ENSG00000251396 AC090510.2 DHRS7 DHX9
TULP3 COL16A1 ZNF233 OGFRL1 AC114284.1 HABP4 ATP6V1H ZNF41 MRI1 GRK2 ENSG00000280116 NDFIP2 AC087289.2 AL138900.2 POLR2F EEF2KMT SYNJ2BP ENSG00000279340 EIF2S2 MIR449C KIF23 PIBF1 CENPQ MAGED2 DIAPH3
LRRTM2 ENSG00000196951 NLRP7 MT1E TYW3 DESI1 ADH5 AC010761.1 AC022447.1 ENSG00000283332 MYLIP OR1X5P PGS1 EIF1P5 RABGGTA ZFYVE9 UNC119 SMPD3 CCDC15 SCGN CRCP GPR158-AS1 LINC01775 DNAH8 UQCR10
RRP36 AC010654.1 AC011497.1 LINC01605 ENSG00000269519 ENSG00000223657 SLMAP LRRC52 MIXL1 ENSG00000225329 RPS26 C1GALT1C1L ENSG00000255921 SNORD4B ENSG00000242507 ENSG00000243225 GAL3ST4 SNORD59A ENSG00000279708 ENSG00000280022 RABEPK BBS5 AL080276.2 ICAM5 ENSG00000233108
LOC283299 ENSG00000249776 ENSG00000249738 DRC11 ACTL6A NBAS FRMD4A ITGA9-AS1 F13A1 ABCC10 LDLRAD3 EXOC1 PHLPP2 ENSG00000260776 SPOCD1 H2AC2P MAN2A1 THUMPD3 KLHL20 CFAP52 ATXN7L1 SIX1 ENSG00000151067 SOWAHB TSPAN12
RPL3P7 KDM3A PBX2 ENSG00000169253 HARS1 LOC124900375 UNC13A DMAC2 ENSG00000262583 PVRIG ENSG00000229840 PPIAP46 UNC93A MGST1 HDHD5 ANKRD13C ENSG00000235513 APH1B TBXA2R CDIPT GPBP1 NCF4 ZNF830 SLC25A27 ZNF74
DEFB124 RC3H1 ADISSP DNAJB13 REEP2 ENSG00000251357 SLC12A4 GLRX5P3 DOCK7-DT SMPD1 RAVER2 GDF9 ENO4 CLSTN2 LINC02253 SHF NXPE3 TRIB2 AC013436.1 AL512604.3 AC104564.4 ENSG00000265099 ENSG00000282502 HSF1 CDKL3
NSD3 KCNH5 ENSG00000242267 EIF1 GMEB2 P2RY6 LINC01315 CCDC74A GABARAP RILPL1 ENSG00000228076 AL713866.1 OPN1SW MAP3K10 AC026780.2 JRK NDUFB4P6 ENSG00000204709 ENSG00000270330 BCAP29 MECR WFIKKN1 SPA17 ENSG00000227492 MICALL1
ELOVL6 TFF1 SUSD5 FREM2 WASL PHF14 OAF LDLR RARRES1 METTL21A GYG1P1 AC063962.1 MPP7 LOC107986277 UGGT1 ZSWIM8-AS1 MIR4519 ENSG00000224080 CEBPG AKNAD1 ENSG00000253541 ENSG00000237716 FNDC5 PAFAH2 ENSG00000244300
RHOT1P1 ENSG00000226747 CNTRL HSP90AB1 FGF10 DNASE1L2 ENSG00000169093 IER3IP1 TFB1M EPHA7 AC118553.1 AC113189.3 SERINC5 HOMER1 ZBTB49 RPS27P30 ENSG00000230140 RNA5SP359 AL645941.1 MYO1C MIR6853 LRRC46 BOD1 SLC7A7 UCHL1-DT
PLPP3 BARX2 MIR554 TESC ALDH1B1 COL12A1 H2BC2P PCOLCE2 ARRDC4 IMMT LOC124902723 PRRT1B TLE2 RXRB TOP6BL ENSG00000242736 LNCATV PHLDB1 PDZK1 POU6F1 CNTNAP2 LEKR1 HMGB3P22 EXD3 THAP2
TUBGCP6 ADORA2A CAMP SLC2A14 SPSB3 ARAP2 LOC107985020 ENSG00000228839 DDHD2 HECW2 PPP6R1 AC009403.2 PREX2 GABRB2 LOC105372480 ENSG00000232504 ENSG00000264663 CCDC28A MOCS1 ENSG00000172971 LOC105370532 COL2A1 CIMAP3 SUZ12 WAC
ZNF391 ENSG00000279758 NUDT14 ANKRD24 ENSG00000258300 ZNF428 NCS1 ENSG00000267760 KCNN2 AC005225.3 SEM1 TXNDC12 AC021491.1 TBX1 ZNF675 DENND6A-DT POLR1C CDK11A ENSG00000214077 SMIM15 JOSD1 AL589765.4 ENSG00000182351 SIRT6 ENSG00000251131

Factor: ZBTB48 (zinc finger and BTB domain containing 48)
